Organism: Homo sapiens
Source: Harmonizome dataset Pathway Commons Protein-Protein Interactions
Set type: interacting protein
Association: protein-protein associations from low-throughput or high-throughput protein-protein interaction data
Measurement: association by data aggregation

Genes (585):
EXOC2, NRBP1, NAPG, RABAC1, RAB23, VIPAS39, EPHB6, AHNAK, SMC2, PLEKHH1, SMC3, PLA2G4A, AGK, CACNA1A, LPAR2, COG3, VAMP8, CCDC50, CSNK2A2, PLEKHA2, ZWILCH, CDK5, STARD10, SLC30A9, SHB,
IRS4, ELF1, KRT18, TRAPPC3, WASF2, PDCD6, RAD17, VAMP3, GOPC, SEC61A1, MTOR, UHRF1, EHMT1, MAPK9, VASP, ANXA7, SAE1, TAGLN2, ANXA5, ALK, BIN1, OLA1, BLOC1S5, EXOC3, CANX,
ASPSCR1, HNF1A, PRKCD, PHB1, SCAMP1, KLC4, RAPGEF4, STX16, NCOR2, SEPTIN11, AP2B1, USH1C, JAK1, DDX6, DCTN2, ARL1, CENPV, MAPK3, SOCS5, HOOK1, CLTC, KAT2A, RAB11B, BET1, SFT2D3,
CHMP5, EPB41L2, TOM1, GRIPAP1, CISD2, XPO4, NUP50, LMNB1, GNAI2, VPS33A, PLEKHG3, UCHL3, ATM, GOSR2, AP1G1, COPE, DCTN3, ERCC5, RAB19, STAMBPL1, SEPTIN10, RABL3, HNF4A, ARHGEF10L, ARL4D,
RIMS1, NUDC, TRAPPC4, KIF20B, ARL2, SNX12, ANXA4, RIC8A, SEC23A, SYNE2, RAB13, CASP3, VPS35, STAM, LGR5, SMC4, VPS36, SIN3A, RABEP1, GAK, DGKQ, CKAP5, HTT, KIF4A, GNA11,
RAB43, EIF2B2, UTP6, RAP1GDS1, PRKAB1, WDR35, ADRM1, TBC1D4, SMO, DNM2, RABL6, ATP6V1G1, AKT1S1, CADPS2, NPM1, MAP2K4, DYNC1LI2, EPS8, TLN1, ZFYVE1, ARHGAP35, PDCD4, MARK2, EIF4ENIF1, COPB1,
EXOC4, RHOT1, ZMYND8, STX12, PDLIM5, EHD1, EPHA2, ECSIT, ATP6V1D, HDAC9, GAA, PLS1, HDAC4, CDIPT, RANBP1, PDS5B, MAPK8, GNB1, ITPR3, IQGAP2, TPX2, ATF7, CENPF, TBL1XR1, LPAR4,
MVP, NSMCE3, SEPTIN9, PSEN1, ARID1A, BCAP31, ARAP1, STX5, CHP1, JAK3, RAB7A, RAB6A, SKP1, GOLPH3, KIF5B, TM9SF1, SCAMP2, BAZ1A, FN3K, HGS, ANXA2, SENP7, SMC6, SCARB2, ATP6V1C2,
EXOC5, RALA, STXBP2, STXBP3, CTNNB1, SACM1L, VPS16, STAT3, KDM2A, ANXA9, STX4, PPP1R9B, TLR4, DYNC1H1, PIN1, EIF4B, SH3GL3, VAPB, GDI2, GSK3B, HSPA1B, FLNB, ACOT11, COPZ1, ATP6V1H,
RIF1, MAPRE1, IST1, PTPN1, E2F3, SNX13, PLEKHF2, TAP2, SNX3, AP1M2, HCFC1, STX17, ABR, SYNJ2BP, BCL6, SEPTIN14, PLEKHA5, PLEC, PPARGC1A, ERGIC1, MAP2K3, NKRF, RAC1, OSBPL10, DOCK5,
DYNC1I2, CNPY3, VAV2, RAB3GAP1, RSU1, URGCP, CPNE1, TRIB3, CDC5L, GNAI3, TRIM24, SCFD1, RAB18, DOCK1, VAPA, ILKAP, CSNK1A1, UNC93B1, RAB21, KIFC1, KLC1, SEPTIN2, KRT74, ANXA3, IQGAP3,
SNAP23, CHD4, PHB2, PPP1CA, EPHB3, ANXA1, HDAC5, ADAM10, SDF4, MYO7B, SMC1A, PRAF2, RAB35, PLCB2, LAMP1, PTP4A1, CASK, COPB2, PARP12, SCP2, ACTN4, MTMR6, VPS4A, EIF2D, PTPRK,
SEPTIN8, CTNND1, ARHGAP8, PGAM5, STAT1, MCM2, BCL11A, IQGAP1, COG4, GBF1, RAB8A, ULK3, ERGIC3, RRAS2, SWAP70, PIK3R1, SNX4, GPRC5A, STARD5, PCDH9, DST, RACGAP1, ATG5, DIDO1, RAB14,
MEP1B, CDC42BPB, KMT2B, ATP6V0D1, SEPTIN7, XPOT, ANXA6, MAPK8IP2, LIN7C, COMMD3, RINT1, SEC22B, TAP1, DOCK6, RPS6KA5, RAP2B, STAG1, RAB1A, ARCN1, VPS25, EIF2B4, NRAS, PKN2, ROCK1, EBF1,
BCCIP, CHMP1B, SEC61B, DGKZ, EIF2B1, IPCEF1, ATP6V1C1, DGKK, FGD4, VAC14, RAB33B, CPNE3, TJP2, GOLIM4, CDK13, SRC, CACYBP, MAD2L1, HELZ2, SPECC1L, SYK, LMO7, EHD4, ARL6IP1, HSF4,
EPHA1, RHOA, FNBP1L, ERLIN1, TRRAP, AP2A1, PPP5C, MTIF2, STX18, DNMBP, TXLNA, PITPNA, LSM1, PRKAG1, ZW10, RTN3, OSBP, YY1, SGK3, PLEKHA7, COPG1, KIF1A, CAB39, CHMP2A, PDS5A,
ATG7, TJP1, CDK1, ARF1, VPS4B, MAP2K7, SCAMP3, SPEN, SNF8, OSBPL1A, MYOF, ITK, MAPK7, KIF2A, VPS37B, RAN, WASL, MAP2K1, PANX3, EPS8L3, PPP1CB, POU2F3, TMED10, JAK2, MARK1,
CSMD1, LGMN, AIDA, GRB2, TNFAIP8, VAMP7, RALB, STOML2, MED23, CHD3, EIF2AK3, RANGAP1, PDCD6IP, ERLIN2, TRAF3IP3, RAB2A, XPO7, USE1, RANBP17, TNFRSF8, ARL8A, VTI1A, TLR9, PTK2, VTA1,
MAP3K1, DROSHA, MAPKAPK3, PPP1R7, DUSP3, CHMP1A, LRP10, VPS28, PRKDC, ZFPL1, PLEK2, WNK4, SEC31A, DIAPH1, VPS29, INSL6, IDI2, EXOC8, TRIM28, PRKAR2A, USP9X, MAPK14, KIF13B, TLN2, GIGYF2,
ELMO3, CDK4, SNX1, GLYR1, RMND1, RAP1A, KLC2, LRCH4, STEAP3, EIF2B5, SPTBN1, VPS33B, SNX5, BLOC1S6, RACK1, ACAP2, SNX2, SAR1A, RHEB, DNAH9, SMAD4, ARF4, SIGMAR1, VPS18, RBX1,
ATP6V0C, RAF1, ATP6V1B2, SNX14, EXOC6, PPP2R5E, ZNF443, FRMPD3, RSF1, SNPH, WASHC2A, PPP2CA, SLC25A33, VPS51, MAPK1, VPS26A, EPS8L2, CALR, CFL1, BAZ1B, IRF7, SMAD2, CDC42, EXOC1, TXLNG,
BCAP29, ANKRD11, PPP4R3A, EIF2B3, ARNT2, TP53BP2, SCFD2, ANXA11, EXOC7, RAB9A, ARHGAP9, PPM1A, MOSPD2, RAB10, ATP6V1A, SOCS1, PIK3C2B, USP8, PIK3R2, PLIN3, PDX1, MAP3K11, GOSR1, PLA2G4B, TEC,
MAP3K5, NIBAN2, CNN2, RAB5B, AP3D1, RHOT2, MYH9, FLOT1, GNAI1, RAB17, PITPNB, MAPK8IP1, NCAPG, RASL11A, HLA-C, RAB5C, GNAS, ASAH1, RAB5A, MAPK10, MYLK, NSF, PLCG1, ZWINT, SPTLC2,
WNT16, TFRC, STX3, PLPP3, CLTA, ATP6V1E1, TLR2, CCND1, SEL1L, UBASH3A

Gene list: MAPK8IP3
mitogen-activated protein kinase 8 interacting protein 3. The protein encoded by this gene shares similarity with the product of Drosophila syd gene, required for the functional interaction of kinesin I with axonal cargo. Studies of the similar gene in mouse suggested that this protein may interact with, and regulate the activity of numerous protein kinases of the JNK signaling pathway, and thus function as a scaffold protein in neuronal cells. The C. elegans counterpart of this gene is found to regulate synaptic vesicle transport possibly by integrating JNK signaling and kinesin-1 transport. Several alternatively spliced transcript variants of this gene have been described, but the full-length nature of some of these variants has not been determined. [provided by RefSeq, Jul 2008] (NCBI Entrez Gene Database, 23162)
Link: http://www.ncbi.nlm.nih.gov/gene/23162
